Organism: Homo sapiens
Source: Harmonizome dataset HMDB Metabolites of Enzymes
Set type: metabolite
Association: protein-metabolite associations by manual literature curation
Measurement: association by literature curation

Genes (34):
- APOA1 (apolipoprotein A1)
- APOA4 (apolipoprotein A4)
- APOA5 (apolipoprotein A5)
- APOB (apolipoprotein B)
- APOC3 (apolipoprotein C3)
- APOE (apolipoprotein E)
- CD36 (CD36 molecule (CD36 blood group))
- CEL (carboxyl ester lipase)
- CES1 (carboxylesterase 1)
- CETP (cholesteryl ester transfer protein)
- CPT1A (carnitine palmitoyltransferase 1A)
- CPT1B (carnitine palmitoyltransferase 1B)
- CPT2 (carnitine palmitoyltransferase 2)
- DGAT1 (diacylglycerol O-acyltransferase 1)
- DGAT2 (diacylglycerol O-acyltransferase 2)
- LIPA (lipase A, lysosomal acid type)
- LIPC (lipase C, hepatic type)
- LIPE (lipase E, hormone sensitive type)
- LIPF (lipase F, gastric type)
- LIPG (lipase G, endothelial type)
- LPL (lipoprotein lipase)
- MGLL (monoglyceride lipase)
- MOGAT1 (monoacylglycerol O-acyltransferase 1)
- MOGAT2 (monoacylglycerol O-acyltransferase 2)
- MOGAT3 (monoacylglycerol O-acyltransferase 3)
- MTTP (microsomal triglyceride transfer protein)
- P4HB (prolyl 4-hydroxylase subunit beta)
- PLB1 (phospholipase B1)
- PNLIP (pancreatic lipase)
- PNLIPRP1 (pancreatic lipase related protein 1)
- PNLIPRP2 (pancreatic lipase related protein 2 (gene/pseudogene))
- PNPLA3 (patatin like domain 3, 1-acylglycerol-3-phosphate O-acyltransferase)
- PNPLA4 (patatin like domain 4, phospholipase and triacylglycerol lipase)
- SLC27A1 (solute carrier family 27 member 1)

Set: TG(22:0/20:3n6/24:1(15Z))
Link: http://www.hmdb.ca/metabolites/HMDB46715
